Organism: Dictyostelium discoideum
Source: Gene Ontology annotations
Aspect: biological process
Evidence codes: IGI genetic interaction; IMP mutant phenotype

Genes annotated directly (2):
- pyk3 (DPYK family protein kinase): acts upstream of or within, IGI with splB (has input dstC; part of response to sorbitol) PMID:25143406
- splB (protein kinase, TKL group): acts upstream of or within, IGI with pyk3 (has input dstC; part of response to sorbitol) PMID:25143406 | involved in, IMP (has input dstC; part of response to differentiation-inducing factor 1) PMID:22699506

GO term: positive regulation of protein import into nucleus
Any process that activates or increases the frequency, rate or extent of movement of proteins from the cytoplasm into the nucleus.
Identifier: GO:0042307
Synonyms: positive regulation of protein import into cell nucleus; positive regulation of protein transport from cytoplasm to nucleus; positive regulation of protein-nucleus import; up regulation of protein import into nucleus; up-regulation of protein import into nucleus; upregulation of protein import into nucleus
Parent terms: is a regulation of protein import into nucleus; is a positive regulation of nucleocytoplasmic transport; is a positive regulation of intracellular protein transport; is a positive regulation of protein localization to nucleus
Regulates: positively regulates protein import into nucleus
